microRNA set: Ifngr1
Species: Mus musculus
Database: miEAA, miRTarBase mature

microRNAs (1):
mmu-miR-30e-5p
